Organism: Drosophila melanogaster
Source: FlyEnrichr library GO Biological Process 2018
Set type: genes annotated to a Gene Ontology biological process

Genes (23):
- blanks (blanks)
- CG8036 (uncharacterized protein)
- crol (crooked legs)
- CycJ (Cyclin J)
- egg (eggless)
- FBXO11 (F-box protein 11)
- Hira (hira)
- Hr39 (Hormone receptor-like in 39)
- jim (jim)
- l(3)neo38 (lethal (3) neo38)
- LS2 (Large Subunit 2)
- Mettl3 (Methyltransferase like 3)
- pita (pita)
- Prp3 (Precursor RNA processing 3)
- psq (pipsqueak)
- puf (puffyeye)
- Pur-alpha (Purine-rich binding protein-alpha)
- Samuel (SAM-motif ubiquitously expressed punctatedly localized protein)
- Spps (Sp1-like factor for pairing sensitive-silencing)
- Ubx (Ultrabithorax)
- Usp47 (Ubiquitin specific protease 47)
- vig2 (vig2)
- vret (vreteno)

Set: regulation of gene silencing (GO:0060968)
